GO term: oxoadipate dehydrogenase complex
Species: Gallus gallus
Database: Gene Ontology annotations
Description: A multi-enzyme complex that catalyzes the oxidative decarboxylation of 2-oxoadipate to glutaryl-CoA, thereby acting in the final step of lysine and tryptophan catabolism in mitochondria. The complex comprises multiple copies of three enzymes referred to as E1, E2 and E3: 2-oxoadipate dehydrogenase (E1), dihydrolipoamide S-glutaryltransferase (E2) and dihydrolipoamide dehydrogenase (E3).
Identifier: GO:0160167
Synonyms: OADHC
Parent terms: is a alpha-ketoacid dehydrogenase complex; is a transferase complex
Aspect: cellular component
Evidence codes: IEA electronic annotation

Genes annotated directly (2):
- DHTKD1 (dehydrogenase E1 and transketolase domain containing 1): part of, IEA
- DLD (dihydrolipoamide dehydrogenase): part of, IEA
